Organism: Saccharomyces cerevisiae
Source: ChIP-Atlas target genes
Method: ChIP-seq peaks within 1 kb of the transcription start site, averaged over public experiments; at most 1,000 genes are listed

Genes ranked by mean peak score (1000):
YPL068C, RGL1, DMO1, JHD2, ATP2, YKL063C, MSN4, DIP5, YOR342C, YGR050C, FMP48, ACO2, ACO1, ALD6, RNR4, RGS2, PGA2, LSM7, ALF1, YGR067C, SAC7, RVS167, RIM8, SLM4, ECM33,
TMA46, ECM3, ERG25, RPS9A, MOT1, KNS1, COX19, PUT7, YLR278C, TPO2, CBF2, YER137C, YOR268C, PAC1, HRK1, GIC2, RPS22A, RPL39, VMA6, RPL6B, MRPL39, SNF11, IPT1, POP6, NAG1,
IMO32, GSC2, TPS2, TPS1, GAG1, YLR406C-A, RPL31B, SDS23, OLE1, STP4, SIT4, PPX1, YCR024C-B, PMP1, KTI12, HAP4, RPL32, ROX3, PMP2, GTT3, GIS1, SOL4, MGA1, RPL15B, AHA1,
ADR1, YLR415C, VPS36, PUN1, IDH2, BAG7, CUP9, TSC13, NOP1, MUP1, MIM2, ICT1, ERG27, PDR5, TUP1, GND1, YNL208W, LAF1, RIO2, USV1, YDL022C-A, GPD1, DIA3, EXG1, NAB2,
GPG1, YDR246W-A, VHS1, TRS23, GID8, GAT2, YOR302W, RAX1, CPA1, YMR265C, RSN1, GRH1, EMI2, YKL096C-B, CWP2, TRM5, RRP4, PCL5, HST2, RFC3, PCL1, HIS4, HHT2, HHF2, SRP40,
PTR2, YNL277W-A, MET2, RET2, PRE4, MRPL15, SRX1, MDH2, MDH1, CYT2, ATP1, VHR1, RGI2, FUS3, ACH1, YJL028W, YJL027C, VPS53, RNR2, YDR524C-B, SNA2, RBA50, AGE1, YPR063C, ROX1,
SIS1, LST8, ASI3, PAR32, DLD1, CPP1, MNN2, ZEO1, SHR5, MDY2, ZAP1, TIM54, GTA1, IES6, GLY1, VMA7, MTL1, SPT8, ERG3, YOR161C-C, PNS1, RPS6B, RPS6A, IML3, AIM3,
RPB7, PDR15, MRP20, UTP22, HSP42, UFO1, RPM2, YKL183C-A, LOT5, ICY1, FAS1, CMC4, SEG1, STL1, SLS1, RRN5, PUT1, YCH1, PCT1, ADE3, SHM2, SHM1, REX2, FRS1, SLA2,
GAL1, GAL10, VPS60, SOD1, RIB3, PAC11, ECM27, ADO1, SWI1, IRC15, YHL026C, SNF6, RIM4, YLR297W, ATP14, URN1, SUE1, RPS9B, RPL21A, PHM7, ADH1, UME6, MSS4, PIL1, TEM1,
RPS1B, MAM3, GPD2, RPA14, HOM2, CPR1, RIM15, HAC1, AGX1, RTT105, YNL095C, APP1, BDF1, SSK1, NSE1, MSB2, YMR001C-A, MIX17, CDC5, AIM34, SFP1, DUS3, YIL108W, YEH1, YBL029W,
YBL029C-A, SEC24, PUF3, PET9, MDJ1, GNA1, AAC3, AAC1, TCP1, CCT6, PMR1, CUP2, MCM1, ARG80, ARA2, GAC1, SUR1, LCL1, GTS1, ATG1, YPT11, BXI1, YKE4, ATG45, SCT1,
RRN6, FMT1, WWM1, CDC4, AUA1, HPA2, AQY1, PTC2, NRT1, DOT6, PHO8, KRE2, CWC21, ERG1, SRB2, NCP1, KCC4, AGP1, YNR014W, SMM1, PHO91, FCP1, DSK2, BUL1, YGR161W-C,
RTS3, PYC1, PUS2, MRH4, HOR7, GTO3, IRC24, HYR1, SYN8, DEP1, CYS3, AFT1, FPT1, PRY2, YML133C, YHR218W, YHL049C, YER189W, YBL111C, FET3, BUB2, DIG1, CAM1, SDS24, MET8,
SOR2, SOR1, FAS2, YHR007C-A, SOD2, ERG11, CIS3, SDH1, AVT3, ZWF1, SPO20, SOK2, NAR1, NDL1, HAP1, HSP12, YPR148C, PHO84, NCE102, GTR1, YML6, RPS17A, YIR016W, YET3, RPR2,
MET28, BDF2, YPR137C-A, YNL054W-B, YNL054W-A, YJR028W, YAR010C, POR1, HOG1, CCW12, YPR203W, YPR202W, YFL065C, YFL064C, TIM9, BMH1, TRP5, PGD1, RIT1, RAS2, PHO23, YRF1-8, YRF1-7, YRF1-6, YRF1-5,
YRF1-3, YRF1-2, YRF1-1, ALD4, PTC6, PAT1, RIB1, HEK2, YNR077C, MIR1, BNA2, CYC3, CLN3, TOP3, THI7, TAF8, DAT1, CTK3, SOH1, SCS3, MET13, CWC23, YJR115W, TDA4, RSM7,
VID22, STP3, TAH11, SSC1, MRPL8, LAS21, DLS1, COA3, RPS0B, FRE8, ERG5, SPG4, ILV2, CPR4, ATG15, YJL043W, MHP1, GYP6, NAT4, MOT3, GSY1, PDR16, ELA1, SPO24, YLR462W,
YEL075C, SFL1, RUP1, YFR018C, IGD1, FAB1, GSR1, LCB1, ORM1, ACB1, ADY2, LSM5, FTR1, NSR1, MTR3, SMX3, GDB1, DPM1, RSF2, YBR242W, VVS1, THI2, HEM1, COX20, GAT1,
FRS2, PTH1, GPI16, ERG9, MIG1, CYC1, ANB1, AMF1, RPS30B, LAS17, YIH1, TAH1, PWP2, MNN9, YHR033W, YOR032W-A, RPP1A, RPL13A, HMS1, VRP1, RPP0, LLP1, PCS60, YER152C, UBP3,
PET122, OXA1, TIM23, ACC1, YHR214W, YHR213W-B, YHR213W-A, YAR066W, YAR064W, RAD16, CYC8, SMT3, SDH7, GNP1, YFL068W, YER190C-B, PTK1, NPL3, MNN4, CYM1, VMA4, MRS2, MIP1, YML100W-A, TSL1,
CUE4, FRE5, FMP45, FIT3, FIT2, EFT2, EFT1, ATO3, UTR5, MTC7, HYP2, ANP1, TIS11, RKM5, NHA1, SNA3, INO1, DAS1, HBT1, HIS3, DED1, TMA10, NMA1, YKR041W, UTH1,
OPI1, AIM17, YML083C, YML082W, UGP1, AIM26, YPS3, YPS1, CYB5, YCL042W, PDI1, GLK1, NRM1, ILV5, GLN1, ATG33, SLD5, YDR476C, JIP4, YME2, UPS1, UBP15, ADH2, YLR162W, YLR161W,
YLR159W, YLR156W, SMU2, RRT15, POT1, BNR1, MAE1, IXR1, YIL046W-A, SYG1, MET30, YOL166W-A, VAR1, SPC25, ISC1, AFG3, MET4, LEU4, ORM2, GDH3, DIC1, BDH2, RAD23, RPL36B, TRP1,
SOK1, STE20, SHU1, MRP4, PTA1, ERV46, CDC24, BDH1, SCJ1, RPL42B, RPL36A, GAS3, CHS7, PRB1, CIN8, WHI5, TGL5, OST3, LPX1, TES1, REC107, LSM8, SEC23, DAP1, TPO1,
TPO3, TDA6, ILS1, PEX25, CAR1, FUN30, CCR4, ATS1, ADG3, COA6, SBH2, PPZ2, PPM1, WSC4, OCA5, YLL066W-B, RPL12A, MRPL4, LSM3, ECM30, DIF1, CAR2, PDR12, ECM21, OST4,
MFG1, MEC1, HSL7, CKS1, YPR158C-C, YPL257W-B, YPL257W-A, YOL103W-B, YOL103W-A, YML040W, YML039W, YLR256W-A, YLR227W-A, YLR159C-A, YLR157C-C, YLR157C-B, YLR157C-A, YLR156C-A, YLR154C-H, YJR027W, YJR026W, YGR038C-A, YGR027W-A, YFR035C, YER138C,
YER137C-A, YDR365W-A, YDR261C-D, YDR261C-C, QCR6, PHO4, TLD1, YIP4, REC8, MDS3, HAA1, EMP24, PYK2, PUT4, CIN1, YBL071C-B, RPS8A, KTI11, AST1, YCK1, SPL2, JEN1, TNA1, RAD2, HMX1,
ENT2, YBL044W, ECM13, COR1, RRD1, IMP2', GUT2, COM2, SUT1, YTA7, HUA1, FOL2, SWC5, PBP2, MSN5, SML1, NTE1, HUG1, CMP2, STE50, MXR2, LSB5, GRX1, YER034W, EDC2,
ROT2, OM14, SRB8, PKP1, GVP36, XBP1, SGA1, UBX2, TRM9, TAF11, CCT2, AXL2, CLN1, RRT5, RPL2A, MHF1, IOC4, RDS3, ASR1, RCF2, YLR177W, RFX1, SKS1, RMI1, ADH3,
TRK2, NAP1, FMP46, PMA2, EGD1, YIL055C, YIL054W, GPP1, DSF2, PTP3, TVP18, ABF2, XRN1, NUP49, SOM1, PCM1, YOL038C-A, RPS15, RPP2A, ERP2, PUP2, ENO2, ENO1, PAU16, YJL052C-A,
TDH1, NDE1, NOC4, ASN2, ASN1, PTI1, CHO2, BAP2, PLB3, HTZ1, YDL129W, RPP1B, YJR146W, HMS2, BAT2, STP22, SGF29, ILV6, SLA1, PDR3, LDB7, KAP95, MSN2, CCS1, HLJ1,
VPR1, TRM13, TIR3, PDR11, PAU15, YGR146C-A, NAT2, ECL1, AIT1, INH1, MRS3, NRG1, RAD51, PUP3, DMC1, SCP160, PRY1, RPL24B, PSA1, CYT1, THO1, PAN1, GPP2, VMA9, YAP1802,
MPC3, TYE7, GAL2, YFR057W, RPL4A, DNF1, SEC61, CSR1, TPO4, MOD5, LEU3, HMG2, YJL077W-B, YJL077W-A, PRY3, TOS3, NYV1, SNC2, PDR10, YOR186W, SRP54, GSP2, PMP3, YAT1, YAR035C-A,
SWH1, YND1, RTG1, PMI40, HST1, FMP52, GYP7, CLB5, RPL6A, ACL1, YCR050C, RSC6, PPQ1, YOR394C-A, YJL118W, RPE1, PHO86, RPL4B, PSF1, MNN1, BUD23, ARE1, ILV3, ESS1, PEX2,
OPT1, YAH1, VIK1, YDL144C, SUR2, MHR1, COP1, CCT4, VMA3, UTP6, SNF5, RPS18A, APM3, TSA1, YOR192C-B, YOR192C-A, YGR161W-B, YFL002W-A, YDR210W-B, YCL019W, PEX27, PRE7, FUI1, TAT1, ALG14,
SNQ2, TOS4, RPL37A, EMG1, YOL019W-A, TOS7, RPL8A, RPL7A, APT2, TRR1, TRP4, POG1, GBP2, ATF2, IMG1, YMR181C, RGM1, YMR272W-B, SCS7, HXK2, NUP57, RPN10, PTK2, NBL1, APS2,
AIM46, AIM18, RBG1, FUN12, FAA4, RPL19A, HPF1, ASK10, YDL186W, YDL012C, YDL009C, VMA1, NMA111, NAF1, LSB6, GSH1, GRX6, FPR1, FLC2, TRX2, SER2, CIR1, RTA1, RPS0A, CCC2,
YOX1, STT3, PIB2, NUP188, CAC2, YLL066C, TAD3, OAR1, NKP2, EST2, GND2, COQ6, LYP1, LGE1, CLN2, BSC4, BBP1, ALP1, MIT1, GCN4, FYV8, COS111, SRO9, GFD2, LSB1,
YPR159C-A, PHS1, GPH1, POM33, HXT2, HIF1, VID24, YNL162W-A, RPL42A, RIA1, ESBP6, SNF2, HPC2, YER188C-A, GIS3, CSR2, APL4, ZRG8, THI72, PRX1, KIP1, ISU1, GIP3, FMP40, RNR3,
RNR1, FIS1, EFM4, YGL235W, YER053C-A, SLX8, RPL23B, MTO1, ADE57, YNL195C, SLZ1, OSW2, HOT13, RRT12, PER1, LYS21, YER158C, BUR6, HCM1, CIT2, BUD31, CBP1, TBF1, NAN1, HHO1

Factor: NCB2 (negative cofactor 2 transcription regulator complex subunit NCB2)
